GO term: 7-methylguanosine mRNA capping
Species: Xenopus tropicalis
Database: Gene Ontology annotations
Description: The sequence of enzymatic reactions by which the mRNA 5' cap structure, an inverted 7-methylguanosine linked via a 5'-5' triphosphate bridge (m7G(5')ppp(5')X) to the first transcribed residue, is added to a nascent transcript. Additional methylation can occur on the ribose sugars of the first and second nucleotides adjacent to the m7G nRNA cap. These methylations are often referred to as N6,2'-O-dimethyladenosine (m6,2A) and N6,2'-O-dimethylguanosine (m6,2G), respectively.
Identifier: GO:0006370
Synonyms: 5' mRNA capping; 5'-end mRNA processing; mRNA capping
Parent terms: is a mRNA processing; is a 7-methylguanosine RNA capping
Aspect: biological process
Evidence codes: IBA biological aspect of ancestor; IEA electronic annotation; ISS sequence or structural similarity

Genes annotated directly (6):
- cmtr1 (cap methyltransferase 1): acts upstream of or within, IEA | involved in, IBA
- cmtr2 (cap methyltransferase 2): acts upstream of or within, IEA | involved in, IBA
- ncbp1 (nuclear cap binding protein subunit 1): acts upstream of or within, ISS
- ramac (RNA guanine-7 methyltransferase activating subunit): acts upstream of or within, ISS | involved in, IBA
- rngtt (RNA guanylyltransferase and 5'-phosphatase): acts upstream of or within, IEA | involved in, IBA
- rnmt (RNA (guanine-7-) methyltransferase): acts upstream of or within, IEA; ISS | involved in, IBA
